Relations of Homo sapiens FAM83H in MSigDB transcription factor motif sets, through Pathway Commons

FAM83H has its expression controlled by CEBPG; LEF1; MAFG; NFE2L1; NKX2-1; SRF; TCF3; TP53; YY1; ZEB1; ZIC1.